# GOMF_TRANSMEMBRANE_PROTEIN_TRANSPORTER_ACTIVITY

Organism: Mus musculus
Source: MSigDB 2026.2.Mm, GO molecular function

transmembrane protein transporter activity

Members (18):
- Timm22 (translocase of inner mitochondrial membrane 22)
- Sec61a2 (SEC61 translocon subunit alpha 2)
- Tomm70a (translocase of outer mitochondrial membrane 70A)
- Tomm40l (translocase of outer mitochondrial membrane 40-like)
- Pex13 (peroxisomal biogenesis factor 13)
- Sec61a1 (SEC61 translocon subunit alpha 1)
- Abca1 (ATP-binding cassette, sub-family A member 1)
- Timm23 (translocase of inner mitochondrial membrane 23)
- Pex14 (peroxisomal biogenesis factor 14)
- Tmed10 (transmembrane p24 trafficking protein 10)
- Tomm40 (translocase of outer mitochondrial membrane 40)
- Sec62 (SEC62 homolog, preprotein translocation)
- Tomm20 (translocase of outer mitochondrial membrane 20)
- Bloc1s3 (biogenesis of lysosomal organelles complex-1, subunit 3)
- Timm17a (translocase of inner mitochondrial membrane 17a)
- Tomm22 (translocase of outer mitochondrial membrane 22)
- Sec61g (SEC61 translocon subunit gamma)
- Timm17b (translocase of inner mitochondrial membrane 17b)

Exact source: GO:0008320
